Organism: Rattus norvegicus
Source: PathWhiz, Enrichment Map gene sets
Note: members projected from human orthologs

Genes (7):
- Gnaq (G protein subunit alpha q)
- Hrh1 (histamine receptor H 1)
- Nfkb1 (nuclear factor kappa B subunit 1)
- Plcb1 (phospholipase C beta 1)
- Prkcb (protein kinase C, beta)
- Gnb1 (G protein subunit beta 1)
- Itpr1 (inositol 1,4,5-trisphosphate receptor, type 1)

Pathway: Brompheniramine H1-Antihistamine Action
Identifier: PW058500
